Organism: Caenorhabditis elegans
Source: WormEnrichr library GO Cellular Component GeneRIF Predicted zscore
Set type: genes predicted for the term from their co-expression with genes already linked to it

Genes (200):
magi-1, fmil-1, unc-10, nlr-1, F59C12.3, hmg-1.2, F19C6.2, K09F5.6, aex-3, ags-3, ten-1, memo-1, attf-4, cnt-2, gpcp-1, lsy-22, skr-19, nsy-1, ksr-1, hrpa-1, sdn-1, kpc-1, unc-108, grk-1, tam-1,
cdc-25.2, ldb-1, daf-1, daf-3, mfb-1, F48F7.6, F10E7.9, cdc-14, sup-37, cap-1, jmjd-3.1, dct-1, nhr-46, klc-2, syd-2, F54B11.5, cap-2, Y97E10AR.1, ubc-3, hlh-30, fbxc-51, unc-2, wnk-1, skr-1, C05E11.3,
EEED8.15, sqst-1, unc-103, cls-3, mig-2, ndrr-2, lin-14, unc-70, gmeb-1, nhr-49, zag-1, F33G12.6, baz-2, tbc-8, M02E1.1, F36D4.5, nhl-3, Y52B11A.4, mig-10, xpo-1, jmjd-2, igcm-3, unc-44, coh-1, Y44A6C.1,
nhr-20, unc-18, jip-1, ZK287.1, T19H5.4, sax-3, ogt-1, epn-1, zfp-1, abcf-2, scd-1, lin-66, efn-4, elks-1, tres-1, sek-1, ttyh-1, sma-9, daf-5, mbk-2, cbp-1, dgk-3, dpy-21, W03G11.4, rgs-6,
ptp-3, epg-7, C29H12.6, F54C8.6, his-72, M163.1, F46H5.4, daf-19, pbrm-1, F57A8.1, C09E7.4, htz-1, unc-73, nosr-1, rab-14, bug-1, plx-2, pde-3, bet-2, ddr-2, F26F12.3, nrx-1, unc-84, ceh-20, jnk-1,
K10C3.4, cam-1, chdp-1, snx-27, let-60, asd-1, sup-26, dpy-23, miz-1, F53C3.6, trk-1, qui-1, nhr-4, dip-2, Y39G10AR.11, cpna-5, ZC443.3, bath-9, cfi-1, gpb-1, F58D5.5, toca-1, mab-20, olrn-1, syd-1,
nca-2, skr-21, ZK484.3, egl-27, let-526, C14A11.2, nurf-1, atf-7, myrf-2, B0546.4, M03C11.1, arrd-4, atg-18, lgg-2, elof-1, chd-7, chd-3, ptl-1, T28B8.1, F20C5.6, toe-4, Y43F8C.3, dsh-1, alr-1, unc-51,
vab-15, ain-2, mig-38, R04E5.8, gei-4, dpy-27, F38B7.3, csk-1, T28B11.1, gpa-7, lin-59, B0228.6, T24B8.3, Y54G2A.26, spc-1, pmk-2, dlg-1, rbr-2, pkn-1, nhr-1, madd-2, gsp-2, soem-1, pqn-53, cst-1

Gene set: autophagosome (GO:0005776)
